Disease: Tonne-Kalscheuer syndrome
Species: Homo sapiens
Database: Alliance of Genome Resources disease annotations
Description: A syndromic X-linked intellectual disability characterized by global developmental delay, impaired intellectual development, speech delay, and behavioral abnormalities in most patients and variable congenital anomalies in some patients that has material basis in mutation in the RLIM gene on chromosome Xq13.2.
Identifier: DOID:0112042
Synonyms: intellectual developmental disorder with or without hand and foot anomalies, genital anomalies, or congenital diaphragmatic hernia; INTELLECTUAL DISABILITY, X-LINKED 61; MRX61; RLIM-related syndromic intellectual disability; TOKAS; X-linked mental retardation 61
Parent terms: is a syndromic X-linked intellectual disability
Evidence codes: IAGP association of genotype and phenotype

Associated genes (1):
- RLIM (ring finger protein, LIM domain interacting): implicated, IAGP
